# Female Breast Carcinoma

Organism: Homo sapiens
Source: Enrichr library DisGeNET
Set type: genes associated with a disease
Resource: https://www.disgenet.org

Genes (48):
- ABCC11 (ATP binding cassette subfamily C member 11)
- ADH1B (alcohol dehydrogenase 1B (class I), beta polypeptide)
- ALDH2 (aldehyde dehydrogenase 2 family member)
- AR (androgen receptor)
- ATM (ATM serine/threonine kinase)
- BCL2 (BCL2 apoptosis regulator)
- BCL2L11 (BCL2 like 11)
- BRCA1 (BRCA1 DNA repair associated)
- BRCA2 (BRCA2 DNA repair associated)
- CCND1 (cyclin D1)
- CDKN1B (cyclin dependent kinase inhibitor 1B)
- CDKN2A (cyclin dependent kinase inhibitor 2A)
- CHEK2 (checkpoint kinase 2)
- COMT (catechol-O-methyltransferase)
- COX11 (cytochrome c oxidase copper chaperone COX11)
- CXCR4 (C-X-C motif chemokine receptor 4)
- CYP17A1 (cytochrome P450 family 17 subfamily A member 1)
- CYP19A1 (cytochrome P450 family 19 subfamily A member 1)
- CYP1A1 (cytochrome P450 family 1 subfamily A member 1)
- CYP1B1 (cytochrome P450 family 1 subfamily B member 1)
- ERBB2 (erb-b2 receptor tyrosine kinase 2)
- ESR1 (estrogen receptor 1)
- ESYT1 (extended synaptotagmin 1)
- FGFR2 (fibroblast growth factor receptor 2)
- HFE (homeostatic iron regulator)
- KLK3 (kallikrein related peptidase 3)
- LASP1 (LIM and SH3 protein 1)
- LMNA (lamin A/C)
- MLH1 (mutL homolog 1)
- MYC (MYC proto-oncogene, bHLH transcription factor)
- NAT2 (N-acetyltransferase 2)
- NR1I2 (nuclear receptor subfamily 1 group I member 2)
- PALB2 (partner and localizer of BRCA2)
- PAX5 (paired box 5)
- PAX6 (paired box 6)
- PECAM1 (platelet and endothelial cell adhesion molecule 1)
- PGR (progesterone receptor)
- PIK3CA (phosphatidylinositol-4,5-bisphosphate 3-kinase catalytic subunit alpha)
- PPM1D (protein phosphatase, Mg2+/Mn2+ dependent 1D)
- PTEN (phosphatase and tensin homolog)
- RASSF1 (Ras association domain family member 1)
- RPA2 (replication protein A2)
- SLC2A1 (solute carrier family 2 member 1)
- TGFB1 (transforming growth factor beta 1)
- TOX3 (TOX high mobility group box family member 3)
- TP53 (tumor protein p53)
- VDR (vitamin D receptor)
- ZNF217 (zinc finger protein 217)
